PMC4631799 F2
Homo sapiens, Enrichr library PFOCR Pathways 2023

Study: PMC4631799
Set type: genes read from a pathway figure of a published paper
Resource: https://pfocr.wikipathways.org/

Genes (26):
AR, BAD, BTC, CRK, EGF, EGFR, ERBB2, ERBB3, ERBB4, GAB1, GRB2, HBEGF, ITPR2, JUN, MCL1, MTOR, MYC, NRG1, NRG2, NRG3, NRG4, SHE, SRC, STAT1, TGFA,
UNK
